PC(20:3(5Z,8Z,11Z)/22:5(7Z,10Z,13Z,16Z,19Z))
Homo sapiens, Harmonizome dataset HMDB Metabolites of Enzymes

Link: http://www.hmdb.ca/metabolites/HMDB08386
Set type: metabolite
Association: protein-metabolite associations by manual literature curation
Measurement: association by literature curation

Genes (77):
PLA2G2F, PLA2G2A, PLA2G12B, APOA5, LRAT, SGMS1, PITPNM3, ATP11C, PITPNM1, LPCAT3, PLA2G12A, PLA2G4B, PITPNA, ATP10D, PLA2G2D, ATP11A, ATP8B4, PEBP1, ATP8B1, ARFGAP1, PLB1, SGMS2, PLSCR4, LPCAT1, PTDSS1,
PLD1, PLD2, PLCD3, PLA2G2C, SCGB1A1, PCTP, PLA2G4E, ATP8A1, ATP10B, ATP9A, PLD6, PEBP4, LPCAT2, CLC, PLA2G6, PLSCR5, PITPNB, ATP8B3, ABCB4, PCYT1A, PLSCR3, CHKA, CEPT1, ATP8B2, LYPLA1,
ATP11B, LCAT, PLD4, PLA2G1B, LYPLA2, PLSCR1, PLA2G4F, PLTP, PLA2G10, PITPNM2, PLA2G15, ATP8A2, PNPLA6, PLA2G4C, PLA2G5, PEMT, MOGAT2, PLA2G3, PLSCR2, ATP10A, CHPT1, PLA2G2E, PLD3, PCYT1B, PLA2G4A,
BDH1, PLA2G4D
